# neurodegeneration with ataxia and late-onset optic atrophy

Organism: Homo sapiens
Source: GenCC gene-disease validity submissions

Genes (1):
- SDHA (succinate dehydrogenase complex flavoprotein subunit A): limited (autosomal dominant, Ambry Genetics); strong (autosomal dominant, Labcorp Genetics (formerly Invitae)) PMID:10976639 PMID:27683074

Identifier: MONDO:0031006
